Relations of Homo sapiens UNC93B1 in curated interaction databases, through Pathway Commons

UNC93B1 interacts with AAAS (IntAct/BioGRID) [PMID 30833792]; ABCB7 (IntAct/BioGRID) [PMID 30833792]; ABCC1 (IntAct/BioGRID) [PMID 21903422, 30833792]; ACAD9 (IntAct/BioGRID) [PMID 30833792]; ACKR2 (BioGRID) [PMID 33961781]; ADGRE5 (BioGRID) [PMID 33961781]; ADGRL2 (IntAct/BioGRID) [PMID 30833792]; ADORA2B (BioGRID) [PMID 33961781]; AGPAT2 (IntAct/BioGRID) [PMID 30833792]; AGPAT4 (IntAct/BioGRID) [PMID 30833792]; AIFM1 (IntAct/BioGRID) [PMID 30833792, 33961781]; AK6 (IntAct/BioGRID) [PMID 30833792]; ALDH3A2 (IntAct/BioGRID) [PMID 30833792]; ANKHD1 (BioGRID) [PMID 21903422]; ANKRD13A (IntAct/BioGRID) [PMID 30833792]; AQP3 (BioGRID) [PMID 33961781]; ARCN1 (IntAct/BioGRID) [PMID 30833792]; ASPH (IntAct/BioGRID) [PMID 30833792]; ATAD1 (IntAct/BioGRID) [PMID 30833792]; ATAD3A (IntAct/BioGRID) [PMID 30833792]; ATM (IntAct/BioGRID) [PMID 30833792]; ATP13A3 (IntAct/BioGRID) [PMID 30833792]; ATP1A1 (IntAct/BioGRID) [PMID 30833792]; ATP1B1 (IntAct/BioGRID) [PMID 30833792]; ATP1B3 (IntAct/BioGRID) [PMID 30833792].
UNC93B1 interacts with ATP2A2 (IntAct/BioGRID) [PMID 30833792]; ATP2A3 (BioGRID) [PMID 33961781]; ATP2B1 (IntAct/BioGRID) [PMID 30833792]; ATP5F1A (IntAct/BioGRID) [PMID 30833792]; ATP5F1B (IntAct/BioGRID) [PMID 30833792]; ATP5F1C (IntAct/BioGRID) [PMID 30833792, 33961781]; ATP5F1D (IntAct/BioGRID) [PMID 30833792]; ATP5F1E (IntAct/BioGRID) [PMID 30833792]; ATP5IF1 (IntAct/BioGRID) [PMID 30833792]; ATP5ME (IntAct/BioGRID) [PMID 30833792]; ATP5MF (IntAct/BioGRID) [PMID 30833792]; ATP5MG (IntAct/BioGRID) [PMID 30833792]; ATP5PB (IntAct/BioGRID) [PMID 30833792, 33961781]; ATP5PD (IntAct/BioGRID) [PMID 30833792]; ATP5PF (IntAct/BioGRID) [PMID 30833792, 33961781]; ATP5PO (IntAct/BioGRID) [PMID 30833792]; ATP6V1A (IntAct/BioGRID) [PMID 30833792]; ATP6V1H (IntAct/BioGRID) [PMID 30833792]; AUP1 (IntAct/BioGRID) [PMID 30833792]; B4GAT1 (BioGRID) [PMID 33961781]; BEST2 (IntAct/BioGRID) [PMID 32296183]; BHLHE23 (IntAct/BioGRID) [PMID 30833792]; BTAF1 (IntAct/BioGRID) [PMID 30833792]; BZW1 (IntAct/BioGRID) [PMID 30833792]; C19orf25 (IntAct/BioGRID) [PMID 30833792].
UNC93B1 interacts with C4orf3 (BioGRID) [PMID 33961781]; C5AR1 (BioGRID) [PMID 33961781]; CAND1 (IntAct/BioGRID) [PMID 30833792]; CAND2 (IntAct/BioGRID) [PMID 30833792]; CANX (IntAct/BioGRID) [PMID 30833792]; CCDC107 (IntAct/BioGRID) [PMID 32296183]; CCDC47 (IntAct/BioGRID) [PMID 21903422, 30833792]; CD79A (IntAct/BioGRID) [PMID 32296183]; CDIPT (BioGRID) [PMID 21903422]; CDKAL1 (IntAct/BioGRID) [PMID 30833792]; CERS2 (IntAct/BioGRID) [PMID 30833792]; CFTR (IntAct) [PMID 35156780]; CHP1 (IntAct/BioGRID) [PMID 30833792]; CIAO1 (IntAct/BioGRID) [PMID 30833792]; CIAO2B (IntAct/BioGRID) [PMID 30833792]; CIP2A (IntAct/BioGRID) [PMID 30833792]; CKAP4 (IntAct/BioGRID) [PMID 30833792]; CKB (IntAct/BioGRID) [PMID 30833792]; CLCC1 (IntAct/BioGRID) [PMID 30833792]; CLDN7 (IntAct/BioGRID) [PMID 32296183]; CLGN (IntAct/BioGRID) [PMID 30833792]; CLPB (IntAct/BioGRID) [PMID 30833792]; CLPTM1 (BioGRID) [PMID 21903422]; CLPTM1L (IntAct/BioGRID) [PMID 21903422, 30833792]; CMKLR1 (BioGRID) [PMID 33961781].
UNC93B1 interacts with CMTM5 (BioGRID) [PMID 33961781]; CNNM4 (IntAct/BioGRID) [PMID 30833792]; COG1 (IntAct/BioGRID) [PMID 30833792]; COG2 (IntAct/BioGRID) [PMID 30833792]; COG3 (IntAct/BioGRID) [PMID 30833792]; COG4 (IntAct/BioGRID) [PMID 30833792]; COG5 (IntAct/BioGRID) [PMID 30833792]; COG6 (IntAct/BioGRID) [PMID 30833792]; COG7 (IntAct/BioGRID) [PMID 30833792]; COPA (IntAct/BioGRID) [PMID 30833792]; COPB1 (IntAct/BioGRID) [PMID 30833792]; COPB2 (IntAct/BioGRID) [PMID 30833792]; COPE (IntAct/BioGRID) [PMID 30833792]; COPG2 (IntAct/BioGRID) [PMID 30833792]; COQ8A (IntAct/BioGRID) [PMID 30833792]; COQ8B (IntAct/BioGRID) [PMID 30833792]; COX4I1 (IntAct/BioGRID) [PMID 30833792]; COX5A (IntAct/BioGRID) [PMID 30833792]; CREB3L1 (IntAct/BioGRID) [PMID 32296183]; CSE1L (IntAct/BioGRID) [PMID 30833792]; CTSB (IntAct/BioGRID) [PMID 30833792]; CUX1 (IntAct/BioGRID) [PMID 30833792]; CXCR4 (IntAct/BioGRID) [PMID 30833792]; DCAF8 (IntAct/BioGRID) [PMID 30833792]; DCAKD (IntAct/BioGRID) [PMID 30833792].
UNC93B1 interacts with DDOST (IntAct/BioGRID) [PMID 21903422, 30833792]; DDX20 (IntAct/BioGRID) [PMID 30833792]; DERL2 (IntAct/BioGRID) [PMID 30833792]; DGKE (IntAct/BioGRID) [PMID 30833792]; DHCR24 (IntAct/BioGRID) [PMID 30833792]; DNAAF5 (IntAct/BioGRID) [PMID 30833792]; DNAJB12 (IntAct/BioGRID) [PMID 30833792]; DNAJB6 (IntAct/BioGRID) [PMID 30833792]; DNAJC1 (IntAct/BioGRID) [PMID 30833792]; DNAJC10 (IntAct/BioGRID) [PMID 30833792]; DNAJC7 (IntAct/BioGRID) [PMID 30833792]; DPM1 (IntAct/BioGRID) [PMID 30833792]; DYM (IntAct/BioGRID) [PMID 30833792]; EBP (IntAct/BioGRID) [PMID 32296183]; ECSIT (IntAct/BioGRID) [PMID 30833792]; EDNRA (BioGRID) [PMID 33961781]; EEF1G (IntAct/BioGRID) [PMID 30833792]; EI24 (IntAct/BioGRID) [PMID 30833792]; EIF2B1 (IntAct/BioGRID) [PMID 30833792]; EIF2B3 (IntAct/BioGRID) [PMID 30833792]; EIF2B4 (IntAct/BioGRID) [PMID 30833792]; EIF2B5 (IntAct/BioGRID) [PMID 30833792]; EMC1 (IntAct/BioGRID) [PMID 30833792]; EMC2 (IntAct/BioGRID) [PMID 30833792]; EMD (IntAct/BioGRID) [PMID 30833792].
UNC93B1 interacts with ERGIC3 (IntAct/BioGRID) [PMID 32296183]; ERLEC1 (IntAct/BioGRID) [PMID 30833792]; ERLIN1 (IntAct/BioGRID) [PMID 30833792]; ERLIN2 (IntAct/BioGRID) [PMID 30833792]; ESR1 (IntAct/BioGRID) [PMID 31527615]; ESR2 (BioGRID) [PMID 29509190]; ESYT2 (IntAct/BioGRID) [PMID 30833792]; ETFA (BioGRID) [PMID 30833792]; EVI5 (IntAct/BioGRID) [PMID 30833792]; EVI5L (IntAct/BioGRID) [PMID 30833792]; EXOC1 (IntAct/BioGRID) [PMID 30833792]; EXOC4 (IntAct/BioGRID) [PMID 30833792]; EXOC5 (IntAct/BioGRID) [PMID 30833792]; EXOC7 (IntAct/BioGRID) [PMID 30833792]; EXTL3 (IntAct/BioGRID) [PMID 30833792]; F2RL1 (BioGRID) [PMID 33961781]; FANCD2 (IntAct/BioGRID) [PMID 30833792]; FANCI (IntAct/BioGRID) [PMID 30833792]; FAR1 (IntAct/BioGRID) [PMID 30833792]; FARSA (BioGRID) [PMID 21903422]; FASTKD5 (BioGRID) [PMID 21903422]; FATE1 (IntAct/BioGRID) [PMID 32296183]; FDFT1 (IntAct/BioGRID) [PMID 28514442, 30833792, 33961781]; FFAR1 (BioGRID) [PMID 33961781]; FFAR3 (IntAct/BioGRID) [PMID 32296183].
UNC93B1 interacts with FIGNL1 (IntAct/BioGRID) [PMID 30833792]; FIRRM (IntAct/BioGRID) [PMID 30833792]; FPR2 (BioGRID) [PMID 33961781]; GALNT3 (IntAct/BioGRID) [PMID 30833792]; GARRE1 (IntAct/BioGRID) [PMID 30833792]; GCN1 (BioGRID) [PMID 30833792]; GEM (IntAct/BioGRID) [PMID 30833792]; GEMIN4 (IntAct/BioGRID) [PMID 30833792]; GEMIN6 (IntAct/BioGRID) [PMID 30833792]; GGH (IntAct/BioGRID) [PMID 30833792]; GLMN (IntAct/BioGRID) [PMID 30833792]; GNPTG (IntAct/BioGRID) [PMID 30833792]; GOLPH3 (IntAct/BioGRID) [PMID 30833792]; GOLT1B (BioGRID) [PMID 21903422]; GOSR1 (IntAct/BioGRID) [PMID 30833792]; GPR101 (IntAct/BioGRID) [PMID 32296183]; GPR173 (BioGRID) [PMID 33961781]; GPR182 (BioGRID) [PMID 33961781]; GPR37L1 (IntAct/BioGRID) [PMID 32296183]; GPR89A (IntAct/BioGRID) [PMID 30833792]; GPR89B (BioGRID) [PMID 30833792]; GPRC5D (IntAct/BioGRID) [PMID 32296183]; GPX8 (IntAct/BioGRID) [PMID 30833792]; GRAMD1A (IntAct/BioGRID) [PMID 30833792]; HACD3 (IntAct/BioGRID) [PMID 30833792].
UNC93B1 interacts with HAX1 (IntAct/BioGRID) [PMID 30833792]; HEATR1 (IntAct/BioGRID) [PMID 30833792]; HEATR3 (IntAct/BioGRID) [PMID 30833792]; HHLA2 (IntAct/BioGRID) [PMID 32296183]; HIGD1A (IntAct/BioGRID) [PMID 30833792]; HK1 (IntAct/BioGRID) [PMID 30833792]; HM13 (BioGRID) [PMID 21903422]; HMGCR (IntAct/BioGRID) [PMID 30833792]; HMOX2 (IntAct/BioGRID) [PMID 30833792]; HSD17B12 (IntAct/BioGRID) [PMID 30833792]; HTR1B (BioGRID) [PMID 33961781]; ILVBL (IntAct/BioGRID) [PMID 30833792]; IPO11 (IntAct/BioGRID) [PMID 30833792]; IPO13 (IntAct/BioGRID) [PMID 30833792]; IPO5 (IntAct/BioGRID) [PMID 30833792]; IPO8 (IntAct/BioGRID) [PMID 30833792]; IQGAP2 (IntAct/BioGRID) [PMID 30833792]; IRAK1 (IntAct/BioGRID) [PMID 21903422, 30833792]; IRS4 (IntAct/BioGRID) [PMID 30833792]; ITPR2 (IntAct/BioGRID) [PMID 30833792]; KCNK1 (BioGRID) [PMID 33961781]; KHSRP (IntAct/BioGRID) [PMID 30833792]; KLRC1 (IntAct/BioGRID) [PMID 32296183]; KNSTRN (IntAct/BioGRID) [PMID 30833792]; KPNB1 (IntAct/BioGRID) [PMID 30833792].
UNC93B1 interacts with KRT1 (BioGRID) [PMID 30833792]; LARS1 (IntAct/BioGRID) [PMID 30833792]; LCLAT1 (IntAct/BioGRID) [PMID 30833792]; LDLRAD1 (IntAct/BioGRID) [PMID 32296183]; LETM1 (IntAct/BioGRID) [PMID 30833792]; LEUTX (IntAct/BioGRID) [PMID 32296183]; LIME1 (IntAct/BioGRID) [PMID 32296183]; LMAN2 (IntAct/BioGRID) [PMID 30833792]; LMBRD2 (IntAct/BioGRID) [PMID 30833792]; LNPK (IntAct/BioGRID) [PMID 30833792]; LPGAT1 (BioGRID) [PMID 21903422]; LRPPRC (IntAct/BioGRID) [PMID 30833792]; LRRC59 (IntAct/BioGRID) [PMID 30833792]; LTF (IntAct/BioGRID) [PMID 30833792]; LTN1 (IntAct/BioGRID) [PMID 30833792]; MACO1 (IntAct/BioGRID) [PMID 30833792]; MAIP1 (IntAct/BioGRID) [PMID 30833792]; MARS1 (IntAct/BioGRID) [PMID 30833792]; MBOAT7 (BioGRID) [PMID 21903422]; MCCC1 (IntAct/BioGRID) [PMID 30833792]; MDN1 (IntAct/BioGRID) [PMID 30833792]; METTL9 (IntAct/BioGRID) [PMID 30833792]; MFF (IntAct/BioGRID) [PMID 32296183]; MFSD4A (BioGRID) [PMID 33961781]; MLEC (IntAct/BioGRID) [PMID 30833792].
UNC93B1 interacts with MMS19 (IntAct/BioGRID) [PMID 30833792]; MON2 (BioGRID) [PMID 30833792]; MSH6 (IntAct/BioGRID) [PMID 30833792]; MT-ATP8 (IntAct/BioGRID) [PMID 30833792]; MTOR (IntAct/BioGRID) [PMID 30833792]; MZT2A (IntAct) [PMID 30833792]; NBAS (IntAct/BioGRID) [PMID 30833792]; NCAPD2 (IntAct/BioGRID) [PMID 30833792]; NCAPD3 (IntAct/BioGRID) [PMID 30833792]; NDC1 (IntAct/BioGRID) [PMID 30833792]; NDUFAF4 (IntAct/BioGRID) [PMID 30833792]; NDUFB10 (IntAct/BioGRID) [PMID 30833792]; NDUFS2 (IntAct/BioGRID) [PMID 30833792]; NDUFS8 (IntAct/BioGRID) [PMID 30833792]; NOMO1 (IntAct) [PMID 30833792]; NPC1 (BioGRID) [PMID 21903422]; NUP133 (IntAct/BioGRID) [PMID 30833792]; NUP205 (IntAct/BioGRID) [PMID 30833792]; NUP210 (IntAct/BioGRID) [PMID 30833792]; NUP62 (IntAct/BioGRID) [PMID 30833792]; NUP93 (IntAct/BioGRID) [PMID 30833792]; NXF1 (BioGRID) [PMID 22658674]; OPALIN (BioGRID) [PMID 33961781]; OR1D4 (BioGRID) [PMID 33961781]; OS9 (IntAct/BioGRID) [PMID 30833792].
UNC93B1 interacts with OSBPL8 (IntAct/BioGRID) [PMID 30833792]; P2RY1 (BioGRID) [PMID 33961781]; PANK4 (IntAct/BioGRID) [PMID 30833792]; PBXIP1 (IntAct/BioGRID) [PMID 30833792, 33961781]; PCNA (IntAct/BioGRID) [PMID 30833792]; PDS5A (IntAct/BioGRID) [PMID 30833792]; PEX19 (IntAct/BioGRID) [PMID 30833792]; PGRMC1 (IntAct/BioGRID) [PMID 30833792]; PHB1 (BioGRID) [PMID 30833792]; PHB2 (IntAct/BioGRID) [PMID 30833792]; PIGG (IntAct/BioGRID) [PMID 30833792]; PIGK (IntAct/BioGRID) [PMID 30833792]; PIGN (BioGRID) [PMID 21903422]; PIGS (IntAct/BioGRID) [PMID 30833792]; PIGT (IntAct/BioGRID) [PMID 30833792]; PLD3 (IntAct/BioGRID) [PMID 30833792]; POLD1 (IntAct/BioGRID) [PMID 30833792]; POLR2B (IntAct/BioGRID) [PMID 30833792]; PPP6C (IntAct/BioGRID) [PMID 30833792]; PPP6R1 (IntAct/BioGRID) [PMID 30833792]; PRDX3 (IntAct/BioGRID) [PMID 30833792]; PRKDC (IntAct/BioGRID) [PMID 30833792]; PRMT1 (IntAct/BioGRID) [PMID 30833792]; PSMC2 (IntAct/BioGRID) [PMID 30833792]; PSMC3 (IntAct/BioGRID) [PMID 30833792].
UNC93B1 interacts with PTPN1 (IntAct/BioGRID) [PMID 30833792]; PTRH2 (IntAct/BioGRID) [PMID 30833792]; RAB18 (IntAct/BioGRID) [PMID 30833792]; RAB5C (IntAct) [PMID 30833792]; RABL3 (IntAct/BioGRID) [PMID 30833792]; RAN (IntAct/BioGRID) [PMID 30833792]; RCN2 (IntAct/BioGRID) [PMID 30833792]; REEP1 (IntAct/BioGRID) [PMID 32296183]; RINT1 (IntAct/BioGRID) [PMID 30833792]; RNF115 (BioGRID) [PMID 35343654]; RNF213 (IntAct/BioGRID) [PMID 30833792]; RPN1 (IntAct/BioGRID) [PMID 30833792]; RPN2 (IntAct/BioGRID) [PMID 30833792]; SAAL1 (IntAct/BioGRID) [PMID 30833792, 33961781]; SACM1L (IntAct/BioGRID) [PMID 30833792]; SAMHD1 (IntAct/BioGRID) [PMID 30833792]; SCAMP2 (BioGRID) [PMID 33961781]; SCAMP3 (BioGRID) [PMID 21903422]; SCFD1 (IntAct/BioGRID) [PMID 30833792]; SEC22B (IntAct/BioGRID) [PMID 30833792]; SEC62 (IntAct/BioGRID) [PMID 30833792]; SEC63 (IntAct/BioGRID) [PMID 30833792]; SEL1L (IntAct/BioGRID) [PMID 21903422, 30833792]; SELENOF (IntAct/BioGRID) [PMID 30833792]; SEMA7A (IntAct/BioGRID) [PMID 28514442].
UNC93B1 interacts with SGPL1 (IntAct/BioGRID) [PMID 30833792]; SIDT2 (BioGRID) [PMID 33961781]; SLC16A2 (BioGRID) [PMID 32296183]; SLC1A5 (IntAct/BioGRID) [PMID 30833792]; SLC25A3 (IntAct/BioGRID) [PMID 30833792]; SLC27A2 (IntAct/BioGRID) [PMID 30833792]; SLC27A4 (IntAct/BioGRID) [PMID 30833792]; SLC30A7 (IntAct/BioGRID) [PMID 30833792]; SLC30A9 (IntAct/BioGRID) [PMID 30833792]; SLC35C2 (IntAct/BioGRID) [PMID 32296183]; SLC35E1 (IntAct/BioGRID) [PMID 30833792]; SLC39A14 (IntAct/BioGRID) [PMID 30833792]; SLC39A4 (BioGRID) [PMID 33961781]; SMC2 (IntAct/BioGRID) [PMID 30833792]; SMC4 (IntAct/BioGRID) [PMID 30833792]; SMIM11 (IntAct/BioGRID) [PMID 30833792]; SMN1 (IntAct) [PMID 30833792]; SMN2 (IntAct) [PMID 30833792]; SMPD4 (IntAct/BioGRID) [PMID 30833792]; SNRPD1 (IntAct/BioGRID) [PMID 30833792]; SNRPD2 (IntAct/BioGRID) [PMID 30833792]; SNRPD3 (IntAct/BioGRID) [PMID 30833792]; SNRPE (IntAct/BioGRID) [PMID 30833792]; SNRPF (IntAct/BioGRID) [PMID 30833792]; SNX19 (IntAct/BioGRID) [PMID 30833792].
UNC93B1 interacts with SPAG5 (IntAct/BioGRID) [PMID 30833792]; SPNS1 (BioGRID) [PMID 21903422]; SPPL2B (BioGRID) [PMID 33961781]; SPTLC1 (IntAct/BioGRID) [PMID 30833792]; SPTLC2 (IntAct/BioGRID) [PMID 30833792]; SSMEM1 (IntAct/BioGRID) [PMID 32296183]; SSR4 (IntAct/BioGRID) [PMID 30833792]; ST7 (IntAct/BioGRID) [PMID 30833792]; STAG2 (IntAct/BioGRID) [PMID 30833792]; STOML2 (IntAct/BioGRID) [PMID 30833792]; STRAP (IntAct/BioGRID) [PMID 30833792]; STT3A (IntAct/BioGRID) [PMID 21903422, 30833792]; STT3B (BioGRID) [PMID 21903422]; SURF4 (IntAct/BioGRID) [PMID 21903422, 30833792]; SYNDIG1 (IntAct/BioGRID) [PMID 32296183]; SYNGR1 (BioGRID) [PMID 33961781]; TAP2 (IntAct/BioGRID) [PMID 30833792]; TBC1D15 (IntAct/BioGRID) [PMID 30833792]; TBL2 (IntAct/BioGRID) [PMID 30833792]; TBRG4 (IntAct/BioGRID) [PMID 30833792]; TCP1 (IntAct/BioGRID) [PMID 30833792]; TCTN3 (IntAct/BioGRID) [PMID 26638075]; TECR (IntAct/BioGRID) [PMID 30833792]; TELO2 (IntAct/BioGRID) [PMID 30833792]; TFRC (IntAct/BioGRID) [PMID 30833792].
UNC93B1 interacts with TGOLN2 (BioGRID) [PMID 35696571]; THADA (IntAct/BioGRID) [PMID 30833792]; THEM6 (IntAct/BioGRID) [PMID 30833792]; TIMM44 (IntAct/BioGRID) [PMID 30833792]; TIMM50 (IntAct/BioGRID) [PMID 30833792]; TLR3 (IntAct/BioGRID) [PMID 22164301, 31604943]; TLR8 (IntAct/BioGRID) [PMID 22164301, 33961781]; TLR9 (IntAct/BioGRID) [PMID 21903422]; TM4SF18 (IntAct/BioGRID) [PMID 32296183]; TM9SF2 (BioGRID) [PMID 21903422]; TM9SF3 (IntAct/BioGRID) [PMID 21903422, 30833792]; TMCO1 (BioGRID) [PMID 21903422]; TMED9 (IntAct/BioGRID) [PMID 30833792]; TMEM109 (IntAct/BioGRID) [PMID 30833792]; TMEM184A (BioGRID) [PMID 33961781]; TMEM209 (IntAct/BioGRID) [PMID 30833792]; TMEM237 (IntAct/BioGRID) [PMID 32296183]; TMEM43 (IntAct/BioGRID) [PMID 30833792]; TMX3 (IntAct/BioGRID) [PMID 30833792]; TNPO1 (IntAct/BioGRID) [PMID 30833792]; TNPO2 (IntAct/BioGRID) [PMID 30833792]; TNPO3 (IntAct/BioGRID) [PMID 30833792]; TRAM1 (IntAct/BioGRID) [PMID 30833792]; TRIM13 (IntAct/BioGRID) [PMID 30833792]; TRIP13 (IntAct/BioGRID) [PMID 30833792].
UNC93B1 interacts with TSPAN15 (BioGRID) [PMID 33961781]; TSPAN8 (BioGRID) [PMID 33961781]; TTC27 (IntAct/BioGRID) [PMID 30833792]; TTI2 (IntAct/BioGRID) [PMID 30833792]; TTYH1 (BioGRID) [PMID 33961781]; TUBA1A (BioGRID) [PMID 30833792]; TUBA3C (IntAct) [PMID 30833792]; TUBA3D (IntAct) [PMID 30833792]; TUBB2A (IntAct/BioGRID) [PMID 30833792]; TUBB2B (IntAct/BioGRID) [PMID 30833792]; TUBB4A (IntAct/BioGRID) [PMID 30833792]; TUBG1 (IntAct/BioGRID) [PMID 30833792]; TUBGCP2 (IntAct/BioGRID) [PMID 30833792]; UBE2G2 (IntAct/BioGRID) [PMID 30833792]; UBE3C (IntAct/BioGRID) [PMID 30833792]; UBR4 (IntAct/BioGRID) [PMID 30833792]; UFL1 (IntAct/BioGRID) [PMID 30833792]; UGGT1 (IntAct/BioGRID) [PMID 30833792]; UPK1A (IntAct/BioGRID) [PMID 28514442]; VAPA (IntAct/BioGRID) [PMID 30833792]; VAPB (IntAct/BioGRID) [PMID 30833792]; VCP (IntAct/BioGRID) [PMID 30833792]; VDAC1 (IntAct/BioGRID) [PMID 30833792]; VDAC2 (IntAct/BioGRID) [PMID 30833792]; VDAC3 (IntAct/BioGRID) [PMID 30833792].
UNC93B1 interacts with VIPR1 (BioGRID) [PMID 33961781]; VIPR2 (BioGRID) [PMID 33961781]; VPS35 (IntAct/BioGRID) [PMID 30833792]; VPS4A (IntAct/BioGRID) [PMID 30833792]; VPS53 (BioGRID) [PMID 30833792]; VPS8 (IntAct/BioGRID) [PMID 30833792]; XPO1 (IntAct/BioGRID) [PMID 30833792]; XPO4 (IntAct/BioGRID) [PMID 30833792]; XPO5 (IntAct/BioGRID) [PMID 30833792]; XPOT (IntAct/BioGRID) [PMID 30833792]; YIF1B (IntAct/BioGRID) [PMID 30833792]; YIPF3 (IntAct/BioGRID) [PMID 21903422, 28514442, 33961781]; YIPF5 (IntAct/BioGRID) [PMID 21903422, 30833792]; ZACN (BioGRID) [PMID 33961781]; ZDHHC12 (BioGRID) [PMID 33961781]; ZW10 (IntAct/BioGRID) [PMID 30833792].